GO term: nuclear outer membrane
Species: Arabidopsis thaliana
Database: Gene Ontology annotations
Description: The outer, i.e. cytoplasm-facing, lipid bilayer of the nuclear envelope; continuous with the endoplasmic reticulum of the cell and sometimes studded with ribosomes.
Identifier: GO:0005640
Synonyms: nucleus outer envelope; perinuclear membrane
Parent terms: is a nuclear membrane; is a organelle outer membrane; part of nuclear outer membrane-endoplasmic reticulum membrane network
Aspect: cellular component
Evidence codes: IBA biological aspect of ancestor; IDA direct assay; IEA electronic annotation

Genes annotated directly (6):
- AT1G34350 (Tmem18): colocalizes with, IDA PMID:26699939
- AT3G19970 (alpha/beta-Hydrolases superfamily protein): located in, IEA
- GIP1: located in, IDA PMID:26124146
- WPP1 (WPP domain protein 1): is active in, IBA | located in, IDA PMID:15548735
- WPP2 (WPP domain protein 2): is active in, IBA | located in, IDA PMID:15548735
- WPP3 (WPP domain protein 3): is active in, IBA
